Organism: Homo sapiens
Source: Rat Genome Database disease ontology annotations
Evidence codes: IAGP association of genotype and phenotype

Genes annotated directly (1):
- HNRNPH1 (heterogeneous nuclear ribonucleoprotein H1): IAGP from OMIM

Disease: Neurodevelopmental Disorder with Craniofacial Dysmorphism and Skeletal Defects
A disease characterized by global developmental delay, severely impaired intellectual development with poor or absent speech, characteristic facial features, and variable skeletal abnormalities. Caused by heterozygous mutation in the HNRNPH1 gene on chromosome 5q35.
Identifier: DOID:9006270
Synonyms: NEDCDS
Parent terms: is a bone development disease; is a Neurodevelopmental Disorders; is a Craniofacial Abnormalities
